# Compensatory Hyperinsulinemia

Organism: Homo sapiens
Source: Harmonizome dataset DisGeNET Gene-Disease Associations
Set type: disease
Association: gene-disease associations curated from genetic association studies
Measurement: genetic association by data aggregation from genome-wide association and other genetic association studies

Genes (30):
FANCC, CD68, GPX1, TSC22D3, LEP, INS, GCG, COL3A1, SHBG, CSF1R, INSR, NEIL1, ITGAM, LEPR, FBN1, PTPN1, CCL2, CDK4, MC4R, NOS3, FANCA, FABP4, IRS1, TNF, HMOX1,
CD163, GLUD1, CD40, FCGR3B, MRC1

Link: https://www.disgenet.org/browser/0/1/0/C1257965
